# MSH2

Organism: Homo sapiens
Source: miEAA, miRTarBase mature

microRNAs (8):
hsa-miR-101-3p hsa-miR-16-5p hsa-miR-21-5p hsa-miR-183-5p hsa-miR-3163 hsa-miR-15a-5p hsa-miR-1-3p hsa-miR-155-5p
